# PMC9582692-CAM4-11-3886-s004.doc-0-Down-regulation N 1805 1

Organism: Homo sapiens
Source: Enrichr library Rummagene signatures
Set type: gene sets mined from supplementary tables of open-access papers
Resource: https://rummagene.com/

Labelled down (178):
FBXO42, FLII, PRPSAP1, NMT1, HYCC2, PDGFC, SOS2, MECOM, AIFM2, PCK1, NAMPT, IRS2, DDX19B, NHS, CABLES1, HDDC2, TXNIP, PRRX1, DUOX1, DOCK7, ATG2B, SAMD4A, CTSG, CCDC136, SYNC,
ZFX, KDM4C, SMTN, RUSC2, SCAF11, PRKCA, TNFRSF1B, EHD2, GAS6, H6PD, FLNA, PRPF38A, RPL36A, LGALS3, SHMT1, GPALPP1, ACAT1, NTN4, ANGPTL1, NID1, UBOX5, PODXL, GFAP, LMOD1, TBPL1,
SYNPO, HTRA1, HACL1, MPP1, EIF1AY, GPER1, CHRM1, ZFYVE1, NR3C2, SLC16A2, GABRE, SCARB2, KLHDC1, NHSL2, ITGA7, PKD2, GAL3ST1, RAPH1, TFDP2, ENDOD1, RBM33, MMP2, USP53, MEIS1, LRAT,
USP34, EIF2D, PENK, BACH2, AFAP1, ARHGEF40, STK17B, ECHDC1, ACSF2, UBA7, YPEL5, CYP3A43, MBD2, TFAP2C, TMEM237, PRKAR2A, VPS11, RAD54L2, KRT14, FAM171A1, LGALS1, PIR, TJP2, CRYZL1, PPTC7,
SPEG, SLPI, CYB5R3, NOS1, UBR2, PTGDS, CPEB3, HEG1, LAMC1, SLC14A1, TNIP1, PYGL, ATXN3, FOXJ3, MMP19, RIOK3, EHD4, CYP3A5, MFAP4, PLA2G4A, PPARA, MCL1, SPON1, BACH1, PDE4B,
HEPH, URB1, TCF25, ITGB4, FZD1, TAB2, ISCU, CBX6, TBC1D9B, DCUN1D4, TUBA8, SOCS3, KAT5, CRYAB, MYOM2, ADM, RPS6KA5, FAM241A, HOXA10, RAB11FIP2, ATP9B, ETF1, ADAMTS3, DUSP6, SSPN,
CNN2, ATP8A1, NEK7, MYO15B, EIF1AX, GRB10, SEMA5A, CUBN, KCNJ8, RPL36AL, GEM, PCDHGC3, PLAGL1, NR3C1, CACHD1, GPN3, CD99L2, ABCA1, TNFAIP8, NEURL1B, MME, AKAP10, LRP6, PDP1, DES,
RYR3, CCNH, CTNS

Study: PMC9582692
